GO term: (2E)-butenoyl-CoA hydratase activity
Species: Arabidopsis thaliana
Database: Gene Ontology annotations
Description: Catalysis of the reaction: 3-hydroxybutanoyl-CoA = (2E)-butenoyl-CoA + H2O. (2E)-butenoyl-CoA is also known as crotonoyl-CoA.
Identifier: GO:0120092
Synonyms: crotonyl-CoA hydratase activity
Parent terms: is a 3-hydroxyacyl-CoA dehydratase activity
Aspect: molecular function
Evidence codes: IEA electronic annotation

Genes annotated directly (2):
- AIM1 (Enoyl-CoA hydratase/isomerase family): enables, IEA
- MFP2 (multifunctional protein 2): enables, IEA
